Organism: Xenopus tropicalis
Source: Alliance of Genome Resources disease annotations
Evidence codes: IEA electronic annotation

Associated genes (27):
- thbd (thrombomodulin): marker via orthology, IEA based on THBD (Hsa)
- LOC100497748 (thrombomodulin): marker via orthology, IEA based on THBD (Hsa)
- il6 (interleukin 6): marker via orthology, IEA based on IL6 (Hsa)
- mhc1-uca (major histocompatibility complex, class 1, UC alpha chain): implicated via orthology, IEA based on HLA-B (Hsa)
- LOC116406716 (transporter 2, ATP binding cassette subfamily B member): implicated via orthology, IEA based on TAP2 (Hsa)
- mhc1-uaa (major histocompatibility complex, class I, UA alpha chain): implicated via orthology, IEA based on HLA-B (Hsa)
- ano6 (anoctamin 6): implicated via orthology, IEA based on ANO6 (Hsa)
- apcs.2 (amyloid P component, serum, gene 2): marker via orthology, IEA based on CRP (Hsa)
- mhc2-daa (major histocompatibility complex, class II, DA alpha): implicated via orthology, IEA based on HLA-DQA1 (Hsa)
- LOC116406858 (high affinity immunoglobulin gamma Fc receptor I-like): marker via orthology, IEA based on FCGR3A (Hsa)
- aspn (asporin): implicated via orthology, IEA based on ASPN (Hsa)
- mhc2-dab (major histocompatibility complex, class II, DA beta): implicated via orthology, IEA based on HLA-DQB1 (Hsa), HLA-DRB1 (Hsa)
- tap2 (transporter 2, ATP-binding cassette, sub-family B (MDR/TAP)): implicated via orthology, IEA based on TAP2 (Hsa)
- adipoq (adiponectin, C1Q and collagen domain containing): marker via orthology, IEA based on ADIPOQ (Hsa)
- crp.1 (C-reactive protein, pentraxin-related, gene 1): marker via orthology, IEA based on CRP (Hsa)
- crp.2 (C-reactive protein, pentraxin-related, gene 2): marker via orthology, IEA based on CRP (Hsa)
- vip (vasoactive intestinal peptide): marker via orthology, IEA based on VIP (Hsa)
- mthfr (methylenetetrahydrofolate reductase (NAD(P)H)): implicated via orthology, IEA based on MTHFR (Hsa)
- irak1 (interleukin 1 receptor associated kinase 1): implicated via orthology, IEA based on IRAK1 (Hsa)
- cyp1a1 (cytochrome P450 family 1 subfamily A member 1): implicated via orthology, IEA based on CYP1A1 (Hsa)
- kdm5a (lysine demethylase 5A): implicated via orthology, IEA based on KDM5A (Hsa)
- jak2 (Janus kinase 2 (a protein tyrosine kinase)): implicated via orthology, IEA based on JAK2 (Hsa)
- ace (angiotensin I converting enzyme): implicated via orthology, IEA based on ACE (Hsa)
- LOC116406860 (Fc receptor-like protein 3): marker via orthology, IEA based on FCGR3A (Hsa)
- apcs.3 (amyloid P component, serum gene 1): marker via orthology, IEA based on CRP (Hsa)
- tap1 (transporter 1, ATP-binding cassette, sub-family B (MDR/TAP)): implicated via orthology, IEA based on TAP1 (Hsa)
- ptger4 (prostaglandin E receptor 4): implicated via orthology, IEA based on PTGER4 (Hsa)

Further genes annotated to more specific terms (1):
- b2m (beta-2-microglobulin)

Disease: ankylosing spondylitis
An arthritis that results in inflammation in the joints of the spine and pelvis. The disease has symptom pain, has symptom stiffness in the spine, has symptom stiffness in the neck, has symptom stiffness in the hips, has symptom stiffness in the jaw and has symptom stiffness in the rib cage.
Identifier: DOID:7147
Synonyms: ankylosing spondylarthritides; ankylosing spondylarthritis; ankylosing spondyloarthritides; ankylosing spondyloarthritis; Bechterew's disease; Bechterew Disease
Parent terms: is a autoimmune disease of musculoskeletal system; is a ankylosis; is a primary immunodeficiency disease; is a spondylitis; is a arthritis
Child terms with annotated genes: ankylosing spondylitis 1 (3)
